# cortical dysplasia, complex, with other brain malformations 13

Organism: Homo sapiens
Source: GenCC gene-disease validity submissions

Genes (1):
- DYNC1H1 (dynein cytoplasmic 1 heavy chain 1): strong (autosomal dominant, Labcorp Genetics (formerly Invitae)) PMID:21076407 PMID:22368300; definitive (autosomal dominant, G2P) PMID:22368300 PMID:24307404

Identifier: MONDO:0013805
